Organism: Arabidopsis thaliana
Source: miEAA, miRBase Seed family mature

microRNAs (2):
ath-miR390b-3p ath-miR390a-3p

microRNA set: GCUAUCC
